Organism: Rattus norvegicus
Source: Rat Genome Database disease ontology annotations
Evidence codes: ISO sequence orthology

Genes annotated directly (1):
- Zfp407 (zinc finger protein 407): ISO from ClinVar PMID:25741868

Disease: Tsukahara Syndrome
Identifier: DOID:9000997
Synonyms: RADIOULNAR SYNOSTOSIS-MICROCEPHALY-SCOLIOSIS SYNDROME; Radioulnar Synostosis with Microcephaly, Short Stature, Scoliosis, and Mental Retardation
Parent terms: is a scoliosis; is a intellectual disability; is a microcephaly; is a synostosis; is a syndrome; is a Growth Disorders; is a Multiple Abnormalities
